Organism: Homo sapiens
Source: Harmonizome dataset Rummagene Transcription Factor Associations 2026
Set type: transcription factor
Association: gene-transcription factor associations from automated text-mining of biomedical literature
Measurement: association by text-mining

Genes (29):
SLC7A9, FRG2C, H4C3, H2AC12, MSH4, AOX1, H3C10, CCDC13, FOXD4L6, GALR2, LTA, MAP2, CYP4X1, ACRBP, SEMA3C, LYPD1, HSPA1A, GPR179, LAT2, CCNP, GPR39, CASS4, SMPD3, FRG2B, FILIP1L,
NLRC3, H2AC11, SYT11, SCN9A

Gene set: PMC11952327-media-1.pdf-1-ENSG00000184492_FOXD4L1
Study: PMC11952327
